thyroid hormone transmembrane transporter activity (GO:0015349)
Mus musculus, miEAA, GO Annotations indirect mature

microRNAs (20):
- mmu-miR-136-5p
- mmu-miR-19b-3p
- mmu-miR-1b-5p
- mmu-miR-297b-3p
- mmu-miR-30e-5p
- mmu-miR-329-3p
- mmu-miR-362-3p
- mmu-miR-425-5p
- mmu-miR-466a-3p
- mmu-miR-466b-3p
- mmu-miR-466c-3p
- mmu-miR-466d-3p
- mmu-miR-466e-3p
- mmu-miR-466f-3p
- mmu-miR-466i-3p
- mmu-miR-466m-3p
- mmu-miR-466o-3p
- mmu-miR-466p-3p
- mmu-miR-467g
- mmu-miR-694
